# Endometrial cancer

Organism: Homo sapiens
Source: miEAA, miRPathDB KEGG mature

microRNAs (118):
hsa-miR-29a-3p, hsa-miR-135a-5p, hsa-miR-132-3p, hsa-miR-3648, hsa-miR-224-5p, hsa-miR-448, hsa-miR-105-5p, hsa-miR-25-3p, hsa-miR-196b-5p, hsa-miR-3144-3p, hsa-miR-4643, hsa-miR-152-3p, hsa-miR-497-5p, hsa-miR-425-5p, hsa-miR-133a-3p, hsa-miR-518c-3p, hsa-miR-7845-5p, hsa-miR-550a-3p, hsa-miR-378a-3p, hsa-miR-15b-5p, hsa-miR-22-3p, hsa-miR-7-5p, hsa-miR-2861, hsa-miR-34c-3p, hsa-miR-892b,
hsa-miR-34c-5p, hsa-miR-148b-3p, hsa-miR-203a-3p, hsa-miR-451a, hsa-miR-585-3p, hsa-miR-200c-5p, hsa-miR-200a-3p, hsa-miR-206, hsa-miR-663a, hsa-miR-182-5p, hsa-miR-146a-5p, hsa-miR-330-5p, hsa-miR-1199-3p, hsa-miR-622, hsa-miR-3157-5p, hsa-miR-155-3p, hsa-miR-200b-3p, hsa-miR-193b-3p, hsa-miR-200c-3p, hsa-miR-422a, hsa-miR-1268a, hsa-let-7a-5p, hsa-miR-34b-5p, hsa-miR-27a-3p, hsa-miR-151a-5p,
hsa-miR-138-5p, hsa-miR-196b-3p, hsa-miR-326, hsa-miR-6824-3p, hsa-miR-6072, hsa-miR-214-3p, hsa-miR-150-3p, hsa-miR-155-5p, hsa-miR-6764-3p, hsa-miR-6891-3p, hsa-miR-875-5p, hsa-miR-10b-5p, hsa-miR-23a-3p, hsa-miR-19a-3p, hsa-miR-889-5p, hsa-miR-125a-5p, hsa-miR-494-3p, hsa-miR-4527, hsa-miR-429, hsa-miR-101-3p, hsa-miR-1268b, hsa-miR-126-3p, hsa-miR-3919, hsa-miR-193a-3p, hsa-miR-9-3p,
hsa-miR-543, hsa-miR-21-5p, hsa-miR-199a-5p, hsa-miR-184, hsa-miR-6503-5p, hsa-miR-638, hsa-miR-181a-5p, hsa-miR-34a-5p, hsa-miR-3927-5p, hsa-miR-143-3p, hsa-miR-142-5p, hsa-miR-222-3p, hsa-miR-708-5p, hsa-miR-1-5p, hsa-miR-125b-5p, hsa-miR-365a-3p, hsa-miR-195-5p, hsa-miR-492, hsa-miR-128-3p, hsa-miR-15a-5p, hsa-miR-145-5p, hsa-miR-148a-5p, hsa-miR-30c-5p, hsa-miR-449a, hsa-miR-4691-3p,
hsa-miR-200a-5p, hsa-miR-106a-5p, hsa-miR-668-3p, hsa-miR-34a-3p, hsa-miR-221-3p, hsa-miR-30a-5p, hsa-miR-744-5p, hsa-miR-1246, hsa-miR-26a-1-3p, hsa-miR-214-5p, hsa-miR-487b-3p, hsa-miR-29b-3p, hsa-miR-92a-1-5p, hsa-miR-424-5p, hsa-miR-346, hsa-miR-96-5p, hsa-miR-891b, hsa-miR-4632-3p
